Compound: 1,2-Benzisothiazol-3(2H)-one
Species: Homo sapiens
Database: DSigDB
Evidence: ChEMBL activity

Targets (7):
- BAZ2B (bromodomain adjacent to zinc finger domain 2B): Potency 50118.7 nM
- APBA1 (amyloid beta precursor protein binding family A member 1): IC50 12200.0 nM
- MAPT (microtubule associated protein tau): Potency 25118.9 nM; Potency 11220.2 nM
- KAT2A (lysine acetyltransferase 2A): Potency 8912.5 nM
- EHMT2 (euchromatic histone lysine methyltransferase 2): Potency 1778.3 nM
- CACNA1B (calcium voltage-gated channel subunit alpha1 B): IC50 12200.0 nM
- KDM4A (lysine demethylase 4A): Potency 31622.8 nM
